gamma-glutamyl-peptidase activity (GO:0034722)
Homo sapiens, miEAA, GO Annotations indirect mature

microRNAs (1):
- hsa-miR-26b-5p
